Organism: Homo sapiens
Source: Harmonizome dataset GeneSigDB Published Gene Signatures
Set type: PubMedID
Association: gene-PubMedID associations by PubMedID of publication reporting gene signature
Measurement: association by data aggregation

Genes (30):
- ACTC1 (actin alpha cardiac muscle 1)
- CAT (catalase)
- CYP2E1 (cytochrome P450 family 2 subfamily E member 1)
- CYP4B1 (cytochrome P450 family 4 subfamily B member 1)
- DPEP1 (dipeptidase 1)
- EFNB2 (ephrin B2)
- ENPEP (glutamyl aminopeptidase)
- FGFR3 (fibroblast growth factor receptor 3)
- FMO1 (flavin containing dimethylaniline monoxygenase 1)
- GSTA3 (glutathione S-transferase alpha 3)
- GSTM2 (glutathione S-transferase mu 2)
- ICAM2 (intercellular adhesion molecule 2)
- IGFBP6 (insulin like growth factor binding protein 6)
- KITLG (KIT ligand)
- LDHB (lactate dehydrogenase B)
- MB (myoglobin)
- MEIS1 (Meis homeobox 1)
- MYH6 (myosin heavy chain 6)
- MYL4 (myosin light chain 4)
- NOTCH4 (notch receptor 4)
- PON1 (paraoxonase 1)
- POR (cytochrome p450 oxidoreductase)
- RBP4 (retinol binding protein 4)
- SORBS1 (sorbin and SH3 domain containing 1)
- TEK (TEK receptor tyrosine kinase)
- TNNC1 (troponin C1, slow skeletal and cardiac type)
- TNNI3 (troponin I3, cardiac type)
- TNNT2 (troponin T2, cardiac type)
- TNXB (tenascin XB)
- TSPAN7 (tetraspanin 7)

Set: 18403781-SuppTable2
Study: PMID:18403781
Link: http://genesigdb.org/genesigdb/signaturedetail.jsp?signatureId=18403781-SuppTable2
